# ALX4 (ALX homeobox 4)

Organism: Homo sapiens
Source: ChEA3 tissue library, cervix
Content: genes co-expressed with the factor in samples of this tissue

Co-expressed genes (300):
RP11-21I4.3, ALPL, SCARA5, LUZP2, CYFIP2, OLFM1, P4HA3, AACSP1, PRKCZ, TBXT, COX6B2, PLEKHH1, EPHA7, COL25A1, OSBPL10, PCDH17, ADARB2, NAA11, PLCB4, MCF2L, SLC7A11, MTRNR2L11, SEMA3A, CPM, KANK4,
TMEM38A, PCID2, ANK1, ELP2, ALPI, YARS1, GLIS3, PCDHB12, CUL4A, WDR25, NNT, PHGDH, PLEKHA2, RP11-495P10.9, SH2D2A, ADGRG3, PCDHB8, ITPRIP, ASNS, KCNU1, ANKRD29, PCDHB15, MOCOS, CASP9, NDUFS1,
COL9A3, RP11-769N21.2, TENM1, TUSC3, PRKCE, RP11-49I11.3, AIF1L, ANKLE1, SLC7A2, SYNPO, RIMS1, SLC16A14, NPM1P49, FNDC9, ERGIC1, RP11-295B17.6, EXOC4, ZNF587P1, AC010970.2, GTF2IRD1, ASS1, TSPAN18, RP11-49I11.2, PCK2, SPDYE2B,
CTD-2105E13.6, PHF10, VDAC2P1, SHF, CREB3L2, TMCO2, LINC02693, SLC8A3, TTC7A, RNF212, IL11, AC017028.1, RP11-561N12.8, TMEM190, JADE2, USH1C, RP11-235P11.1, MTUS2, SEC24A, AFAP1, CMIP, MECR, EMX1, NLRP1, MTRNR2L6,
ALDH1L2, RP11-597M17.3, RFLNB, EEF1A2, TEX101, FAM117B, TRIP13, COBL, AL022344.2, ADGRG1, GSTO2, PSMD8P1, BIRC7, BACE2, NECTIN4-AS1, GRAMD1B, MTRNR2L4, TCF7, BAG1, CBX5, MYRF, RP11-261C10.8, RPS26P5, HTT, OR2AE1,
WWC1, CCNB1IP1, PHF19, SARS1, OPN1SW, SSU72, KRT8P29, NDUFB10P1, RPL7AP6, AC007559.1, CTA-313A17.5, ADCK1, ESRRG, RP11-1252D15.1, PHKG1, CHMP1B2P, PSPH, RFC2, EFCAB9, CTD-2207O23.3, TNKS, ALG1L13P, METRNL, SLC31A1, NEGR1,
SLC12A7, RP5-1046G13.2, OVCH1, CTD-2108O9.4, RAB20, XPR1, TRPC7, INTS9, RORC, CLGN, XPO7, CDC50CP, PSAT1, RP11-472E5.3, AC012512.1, AC008759.1, SIPA1L1, SETDB1, KLB, MED28P1, MTRNR2L8, SMLR1, RNF182, RP11-354B3.1, CFAP74,
H2BC21, ATP4B, PPP1R1C, GCNT7, PLD4, FAM106DP, AC131263.1, H2BC12, RP11-712L6.8, QRFP, ENSA, RFWD3, GS1-124K5.9, MTRNR2L1, KCNJ18, BICD1P1, SPATA31G1, KSR1, H2BC14, PRR13P4, EIF3F, YTHDF2P1, GSTZ1, RP11-203M5.6, TGM6,
RP11-179H18.8, HECW1, PCDHB13, SPINK4, RP11-294L11.1, CH17-140K24.8, URB1, RP11-109P14.8, IFNWP9, DYDC1, RP11-720N19.1, PI4K2A, LINGO4, SLCO1C1, LPL, AC064836.3, CAND2, LENEP, KLF9, INF2, RBMS2, DNM1, NENFP2, EVA1C, LIX1L,
ARHGEF16, RP11-539E17.3, COP1P1, MTHFD2, AMD1P3, AGAP1, CNTN2, BNIPL, AC073657.1, RP11-203I16.7, ESCO2, TARS2, SPECC1, FHL2, MTCO2P5, OR5AU1, RP11-75N20.2, COLEC11, DENND1A, DAZAP2P1, RP11-383B24.3, RCC2P8, TMTC1, TRIM24, RPL23AP94,
AC010522.1, RAB31, MAK16, CELA2B, KRT18P67, AC093826.1, VPS45, RCC2P7, RP11-215P8.1, CLCP2, RP11-216N14.5, GNAL, PI4KB, GINS2, RP11-241M13.2, ANXA9, SVOPL, ARTN, CTRB2, PPARGC1B, CH17-124M20.1, LMX1A, AC009963.4, RP11-534P19.1, FOCAD,
RP5-1155K23.4, RP11-639E23.1, RP4-713B5.2, CSTPP1, EGFLAM, SLC23A1, H2AC18, CDHR5, IMMP2L, AK3P5, RP11-567B20.2, RP11-391L3.5, RP11-107C16.2, PHYKPL, CH507-236L23.5, RPS16P5, GHSR, SPATA32, H2AZP3, INHBE, TCF12, CH507-254M2.4, SNED1, SND1, GARIN2
